intrinsic ocular muscle
Mus musculus, Alliance of Genome Resources curated wild-type expression

Identifier: EMAPA:18808
Parent terms: is a eye smooth muscle; part of eye
Aspect: anatomical structure

Genes expressed here (1):
- Lrp4 (low density lipoprotein receptor-related protein 4): (TS26, RNA in situ) PMID:30352686
